# B cell, Gastrointestinal tract, Gastric Adenocarcinoma

Organism: Homo sapiens
Source: CellMarker 2.0
Tissue: Gastrointestinal tract
Condition: Gastric Adenocarcinoma

Marker genes (2):
- MS4A1 (membrane spanning 4-domains A1): experiment (PMID 32532891)
- CD79A (CD79a molecule): experiment (PMID 32532891)

Cell Ontology: CL:0000236
Papers: Dissecting transcriptional heterogeneity in primary gastric adenocarcinoma by single cell RNA sequencing. Gut 2020 (PMID 32532891)
